GTEx eQTL 2025
Organism: Homo sapiens
Source: Harmonizome
Significance values for all gene-SNP pairs testing likelihood that SNP affects gene expression

SCAPER (chr15_76669385_TAAAAC_T_b38; SNP on Chromosome 15 (Genotype Tissue Expression, rs61671891))
ZNF783 (chr7_149282828_A_G_b38; SNP on Chromosome 7 (Genotype Tissue Expression, rs4727039))
SLC25A15 (chr13_40814438_G_C_b38; SNP on Chromosome 13 (Genotype Tissue Expression, rs10129146))
OR1Q1 (chr9_122466907_C_T_b38; SNP on Chromosome 9 (Genotype Tissue Expression, rs2778634))
CRY1 (chr12_106993385_C_G_b38; SNP on Chromosome 12 (Genotype Tissue Expression, rs3741892))
CD59 (chr11_33716490_T_G_b38; SNP on Chromosome 11 (Genotype Tissue Expression, rs17760306))
ASPHD2 (chr22_26437195_G_C_b38; SNP on Chromosome 22 (Genotype Tissue Expression, rs5761522))
CHURC1, RAB15 (chr14_64920544_C_T_b38; SNP on Chromosome 14 (Genotype Tissue Expression, rs4902336))
POMZP3 (chr7_76622442_G_A_b38; SNP on Chromosome 7 (Genotype Tissue Expression, rs62475943))
XKR9 (chr8_70759344_G_A_b38; SNP on Chromosome 8 (Genotype Tissue Expression, rs13258584))
ADCK1, SNW1 (chr14_77813858_C_T_b38; SNP on Chromosome 14 (Genotype Tissue Expression, rs80189371))
SIGLEC12 (chr19_51501215_C_T_b38; SNP on Chromosome 19 (Genotype Tissue Expression, rs3810108))
TRIM23 (chr5_65577317_G_A_b38; SNP on Chromosome 5 (Genotype Tissue Expression, rs41353))
CCDC184 (chr12_48184659_C_T_b38; SNP on Chromosome 12 (Genotype Tissue Expression, rs73304926))
CCDC125 (chr5_69308776_G_T_b38; SNP on Chromosome 5 (Genotype Tissue Expression, rs12189282))
SMYD4 (chr17_1782682_G_T_b38; SNP on Chromosome 17 (Genotype Tissue Expression, rs62088125))
LEPROT (chr1_65393425_G_C_b38; SNP on Chromosome 1 (Genotype Tissue Expression, rs4332387))
OCEL1 (chr19_17227073_C_G_b38; SNP on Chromosome 19 (Genotype Tissue Expression, rs891203))
MYOM2 (chr8_2053507_A_G_b38; SNP on Chromosome 8 (Genotype Tissue Expression, rs1440293))
SLC16A3 (chr17_82233396_T_C_b38; SNP on Chromosome 17 (Genotype Tissue Expression, rs4550503))
XKR9 (chr8_70812835_G_A_b38; SNP on Chromosome 8 (Genotype Tissue Expression, rs36177480))
TCP11L1 (chr11_33040268_C_T_b38; SNP on Chromosome 11 (Genotype Tissue Expression, rs2273543))
CARTPT (chr5_71719119_A_G_b38; SNP on Chromosome 5 (Genotype Tissue Expression, rs35862863))
NSA2 (chr5_74722949_A_C_b38; SNP on Chromosome 5 (Genotype Tissue Expression, rs16872220))
ZNF334 (chr20_46513652_C_G_b38; SNP on Chromosome 20 (Genotype Tissue Expression, rs847053))
SYN2 (chr3_12142241_C_G_b38; SNP on Chromosome 3 (Genotype Tissue Expression, rs308965))
GSDMD (chr8_143564182_C_T_b38; SNP on Chromosome 8 (Genotype Tissue Expression, rs13276307))
SLC22A31 (chr16_89198693_C_T_b38; SNP on Chromosome 16 (Genotype Tissue Expression, rs74640353))
POMZP3 (chr7_76643469_G_A_b38; SNP on Chromosome 7 (Genotype Tissue Expression, rs62473776))
SPINK7, SPINK9 (chr5_148334082_T_G_b38; SNP on Chromosome 5 (Genotype Tissue Expression, rs6580545))
